# herpes simplex virus keratitis

Organism: Danio rerio
Source: Alliance of Genome Resources disease annotations
Evidence codes: IEA electronic annotation

A keratitis that has material basis in herpes simplex type infection.

Associated genes (4):
- apoeb (apolipoprotein Eb): implicated via orthology, IEA based on APOE (Hsa)
- il1fma (interleukin-1 family member A): implicated via orthology, IEA based on IL1RN (Hsa)
- tlr4ba (toll-like receptor 4b, duplicate a): marker via orthology, IEA based on TLR4 (Hsa)
- apoea (apolipoprotein Ea): implicated via orthology, IEA based on APOE (Hsa)

Identifier: DOID:0080158
Synonyms: herpes simplex keratitides; Herpes Simplex Keratitis; Keratitis, Herpetic; ocular herpes simplex
Parent terms: is a keratitis; is a herpes simplex; is a Viral Eye Infections
